Organism: Candida albicans SC5314
Source: Gene Ontology annotations
Aspect: molecular function
Evidence codes: IBA biological aspect of ancestor

Genes annotated directly (2):
- CAALFM_C200790CA: enables, IBA
- CAALFM_C401090CA (uncharacterized protein): enables, IBA

Shown not to apply (1):
- TIM54 (Tim54p): enables, IBA

Further genes annotated to more specific terms (7):
LCB4, VPS34, STT4, FAB1, CAALFM_C105980WA, PIKA, MSS4

GO term: lipid kinase activity
Catalysis of the phosphorylation of a simple or complex lipid.
Identifier: GO:0001727
Parent terms: is a kinase activity
Child terms with annotated genes: ATP-dependent diacylglycerol kinase activity (1); sphingosine kinase activity (1); phosphatidylinositol kinase activity (6)
